# Methylenetetrahydrofolate Reductase Deficiency

Organism: Rattus norvegicus
Source: Rat Genome Database disease ontology annotations
Evidence codes: ISO sequence orthology

Genes annotated directly (5):
- Gfap (glial fibrillary acidic protein): ISO from ClinVar
- Tbce (tubulin folding cofactor E): ISO from ClinVar
- Polg (DNA polymerase gamma, catalytic subunit): ISO from ClinVar PMID:26467025
- Snrnp200 (small nuclear ribonucleoprotein U5 subunit 200): ISO from ClinVar
- Mthfr (methylenetetrahydrofolate reductase): ISO from CTD; ISO from OMIM; ISO from ClinVar PMID:10196703; 1 more

Identifier: DOID:9001648
Synonyms: GENERALIZED CEREBRAL ATROPHY/HYPOPLASIA; HOMOCYSTEINEMIA DUE TO MTHFR DEFICIENCY; HOMOCYSTEINURIA DUE TO MTHFR DEFICIENCY; HOMOCYSTINURIA DUE TO DEFICIENCY OF N(5,10)-METHYLENETETRAHYDROFOLATE REDUCTASE ACTIVITY; HOMOCYSTINURIA DUE TO METHYLENE TETRAHYDROFOLATE REDUCTASE DEFICIENCY; Homocystinuria due to MTHFR Deficiency
Parent terms: is a psychotic disorder; is a Muscle Spasticity; is a homocystinuria
